single-stranded DNA 5'-3' DNA exonuclease activity
Mus musculus, Gene Ontology annotations

Catalysis of the sequential cleavage of nucleotides (such as mononucleotides or dinucleotides) from a free 5' terminus of a single-stranded DNA molecule.

Identifier: GO:0045145
Parent terms: is a single-stranded DNA exodeoxyribonuclease activity; is a 5'-3' DNA exonuclease activity
Aspect: molecular function
Evidence codes: IBA biological aspect of ancestor; IEA electronic annotation; ISO sequence orthology; ISS sequence or structural similarity

Genes annotated directly (4):
- Exo1 (exonuclease 1): enables, ISS; IEA; ISO
- Exo5 (exonuclease 5): enables, IEA; ISS; IBA; ISO
- Pld3 (phospholipase D family member 3): enables, ISO
- Mgme1 (mitochondrial genome maintenance exonuclease 1): enables, ISS; IBA; IEA; ISO
